# INDIRUBIN-3'-MONOXIME CTD 00004181

Organism: Homo sapiens
Source: Enrichr library DSigDB
Set type: genes related to a drug: targets, kinase assay hits, perturbation signatures and literature links
Resource: http://tanlab.ucdenver.edu/DSigDB/DSigDBv1.0/

Genes (55):
- CYP2C19 (cytochrome P450 family 2 subfamily C member 19)
- CASP8 (caspase 8)
- PRKN (parkin RBR E3 ubiquitin protein ligase)
- EHMT2 (euchromatic histone lysine methyltransferase 2)
- ARSA (arylsulfatase A)
- CYP3A4 (cytochrome P450 family 3 subfamily A member 4)
- CYP1A2 (cytochrome P450 family 1 subfamily A member 2)
- TP53 (tumor protein p53)
- SOD2 (superoxide dismutase 2)
- GPX1 (glutathione peroxidase 1)
- YES1 (YES proto-oncogene 1, Src family tyrosine kinase)
- HSPA2 (heat shock protein family A (Hsp70) member 2)
- CBX1 (chromobox 1)
- CDKN1A (cyclin dependent kinase inhibitor 1A)
- NPC1 (NPC intracellular cholesterol transporter 1)
- ATXN2 (ataxin 2)
- AR (androgen receptor)
- PAK5 (p21 (RAC1) activated kinase 5)
- LCK (LCK proto-oncogene, Src family tyrosine kinase)
- AHR (aryl hydrocarbon receptor)
- UNG (uracil DNA glycosylase)
- GSR (glutathione-disulfide reductase)
- NFKBIA (NFKB inhibitor alpha)
- MAP3K5 (mitogen-activated protein kinase kinase kinase 5)
- GLS (glutaminase)
- CCL4 (C-C motif chemokine ligand 4)
- GSK3B (glycogen synthase kinase 3 beta)
- SMN2 (survival of motor neuron 2, centromeric)
- HMOX1 (heme oxygenase 1)
- HTT (huntingtin)
- CAT (catalase)
- PTGS2 (prostaglandin-endoperoxide synthase 2)
- STK16 (serine/threonine kinase 16)
- PAK6 (p21 (RAC1) activated kinase 6)
- CYP1A1 (cytochrome P450 family 1 subfamily A member 1)
- HSPA9 (heat shock protein family A (Hsp70) member 9)
- MPHOSPH8 (M-phase phosphoprotein 8)
- SERPINE1 (serpin family E member 1)
- MAPT (microtubule associated protein tau)
- CDK2 (cyclin dependent kinase 2)
- SLK (STE20 like kinase)
- HSPA6 (heat shock protein family A (Hsp70) member 6)
- BAX (BCL2 associated X, apoptosis regulator)
- CYP2D6 (cytochrome P450 family 2 subfamily D member 6 (gene/pseudogene))
- SGK1 (serum/glucocorticoid regulated kinase 1)
- BCL2L1 (BCL2 like 1)
- SMN1 (survival of motor neuron 1, telomeric)
- CLK3 (CDC like kinase 3)
- ACTB (actin beta)
- EPHX2 (epoxide hydrolase 2)
- MAPK1 (mitogen-activated protein kinase 1)
- KLK3 (kallikrein related peptidase 3)
- MT2A (metallothionein 2A)
- PKM (pyruvate kinase M1/2)
- RAD23A (RAD23 nucleotide excision repair protein A)
